# amino acid transaminase activity

Organism: Saccharomyces cerevisiae S288C
Source: Gene Ontology annotations
Aspect: molecular function
Evidence codes: IEA electronic annotation

Transfer of an amino group from an amino acid to an acceptor, usually a 2-oxo acid.

Genes annotated directly (1):
- HIS5 (histidinol-phosphate transaminase): enables, IEA

Further genes annotated to more specific terms (11):
- AAT1 (aspartate transaminase AAT1)
- AAT2 (aspartate transaminase AAT2)
- AGX1 (alanine--glyoxylate transaminase)
- ALT1 (alanine transaminase ALT1)
- ARO8 (bifunctional 2-aminoadipate transaminase/aromatic-amino-acid:2-oxoglutarate transaminase)
- ARO9 (aromatic-amino-acid:2-oxoglutarate transaminase)
- BAT1 (branched-chain-amino-acid transaminase BAT1)
- BAT2 (branched-chain-amino-acid transaminase BAT2)
- GFA1 (glutamine--fructose-6-phosphate transaminase (isomerizing) GFA1)
- YMR084W (putative glutamine--fructose-6-phosphate transaminase)
- YMR085W (uncharacterized protein)

Identifier: GO:0140385
Parent terms: is a transaminase activity
Child terms with annotated genes: L-aspartate:2-oxoglutarate transaminase activity (2); branched-chain-amino-acid:2-oxoglutarate transaminase activity (4); L-glutamine:D-fructose-6-phosphate transaminase (isomerizing) activity (3); L-histidinol-phosphate:2-oxoglutarate transaminase activity (2); aromatic-amino-acid:2-oxoglutarate transaminase activity (3); L-methionine:oxo-acid transaminase activity (4); L-tryptophan:phenylpyruvate transaminase activity (1); L-alanine:oxo-acid transaminase activity (2)
